GO term: double-stranded telomeric DNA binding
Species: Gallus gallus
Database: Gene Ontology annotations
Description: Binding to double-stranded telomere-associated DNA.
Identifier: GO:0003691
Parent terms: is a double-stranded DNA binding; is a telomeric repeat DNA binding
Aspect: molecular function
Evidence codes: IBA biological aspect of ancestor; IEA electronic annotation; ISS sequence or structural similarity

Genes annotated directly (7):
- HMBOX1 (homeobox containing 1): enables, IEA
- PURA (purine rich element binding protein A): enables, IEA
- RAD50 (RAD50 double strand break repair protein): enables, IBA
- TERF1 (telomeric repeat binding factor 1): enables, IBA; IEA
- TERF2 (telomeric repeat binding factor 2): enables, IBA; ISS
- XRCC5 (X-ray repair cross complementing 5): contributes to, IEA
- ZBTB48 (zinc finger and BTB domain containing 48): enables, IEA
